Disease: neurodevelopmental disorder and structural brain anomalies with or without seizures and spasticity
Species: Homo sapiens
Database: GenCC gene-disease validity submissions
Identifier: MONDO:0030046

Genes (1):
- PTPN23 (protein tyrosine phosphatase non-receptor type 23): strong (autosomal recessive, Labcorp Genetics (formerly Invitae)) PMID:246124 PMID:25558065; strong (autosomal recessive, PanelApp Australia) PMID:25558065 PMID:27848944; definitive (autosomal recessive, G2P) PMID:25558065 PMID:27848944
